Gene list: PMC6335266 F1
Species: Homo sapiens
Database: Enrichr library PFOCR Pathways 2023
Study: PMC6335266
Set type: genes read from a pathway figure of a published paper
Resource: https://pfocr.wikipathways.org/

Genes (21):
- C1R (complement C1r)
- C1RA
- C1RB
- C1S (complement C1s)
- C1S1
- C1S2
- C2 (complement C2)
- C3 (complement C3)
- C4A (complement C4A (Chido/Rodgers blood group))
- C4B (complement C4B (Chido/Rodgers blood group))
- C5 (complement C5)
- C6 (complement C6)
- C7 (complement C7)
- C9 (complement C9)
- CD46 (CD46 molecule)
- CD55 (CD55 molecule (Cromer blood group))
- CD55B
- CD59 (CD59 molecule (CD59 blood group))
- CD59B
- TCN1 (transcobalamin 1)
- VTN (vitronectin)
